Relations of Homo sapiens AGO4 in curated interaction databases, through Pathway Commons

AGO4 interacts with ACTB (IntAct/BioGRID) [PMID 19167051]; AGK (IntAct/BioGRID) [PMID 19167051]; AGO2 (IntAct/BioGRID) [PMID 19167051]; AGO3 (IntAct/BioGRID) [PMID 19167051, 24778252, 33961781]; ANKMY2 (IntAct/BioGRID) [PMID 28514442, 33961781]; APP (BioGRID) [PMID 21244100, 21832049]; ARF4 (IntAct/BioGRID) [PMID 19167051]; ATP5F1C (IntAct/BioGRID) [PMID 19167051]; ATP5ME (IntAct/BioGRID) [PMID 19167051]; BCAR1 (IntAct) [PMID 28007913]; BCR (BioGRID) [PMID 33961781]; CCT5 (IntAct/BioGRID) [PMID 19167051]; CDIPT (IntAct) [PMID 19167051]; CTNNA3 (BioGRID) [PMID 33961781]; CTR9 (BioGRID) [PMID 33961781]; CUL7 (BioGRID) [PMID 33961781]; CUL9 (BioGRID) [PMID 33961781]; DBT (IntAct/BioGRID) [PMID 19167051]; DDX6 (BioGRID) [PMID 33961781]; DICER1 (BioGRID) [PMID 12906857, 33961781]; DNAJA1 (IntAct/BioGRID) [PMID 19167051]; DNAJA2 (IntAct/BioGRID) [PMID 19167051]; DNAJB11 (IntAct/BioGRID) [PMID 19167051]; ECD (BioGRID) [PMID 33961781]; EEF1A1 (IntAct) [PMID 19167051].
AGO4 interacts with EEF1G (IntAct/BioGRID) [PMID 19167051]; EIF4B (IntAct/BioGRID) [PMID 19167051]; EMD (IntAct/BioGRID) [PMID 19167051]; FKBP5 (BioGRID) [PMID 33961781]; GALK1 (IntAct/BioGRID) [PMID 19167051]; H2AC4 (IntAct) [PMID 19167051]; H2AC8 (IntAct) [PMID 19167051]; HNRNPC (IntAct/BioGRID) [PMID 19167051]; HSD17B14 (BioGRID) [PMID 33961781]; HSP90AA1 (IntAct/BioGRID) [PMID 19167051]; HSP90AA5P (BioGRID) [PMID 33961781]; HSP90AB1 (IntAct/BioGRID) [PMID 19167051]; HSP90AB4P (BioGRID) [PMID 33961781]; HSPA1A (IntAct/BioGRID) [PMID 19167051]; HSPA1B (IntAct/BioGRID) [PMID 19167051]; HSPA5 (IntAct/BioGRID) [PMID 19167051, 36371565]; HSPA7 (BioGRID) [PMID 19167051]; HSPA8 (IntAct/BioGRID) [PMID 19167051]; HSPD1 (IntAct/BioGRID) [PMID 30021884]; HTATSF1 (BioGRID) [PMID 33961781]; IGF2BP1 (IntAct/BioGRID) [PMID 19167051]; IGFBP6 (BioGRID) [PMID 33961781]; IPO8 (IntAct/BioGRID) [PMID 19167051]; JAK1 (IntAct/BioGRID) [PMID 19167051]; KBTBD8 (BioGRID) [PMID 33961781].
AGO4 interacts with KIF14 (BioGRID) [PMID 31586073]; KIF20A (BioGRID) [PMID 31586073]; LEO1 (BioGRID) [PMID 33961781]; LEPR (BioGRID) [PMID 33961781]; LIMD1 (IntAct) [PMID 28683311]; MARK1 (BioGRID) [PMID 36736316]; MARK2 (BioGRID) [PMID 36736316]; MARK3 (BioGRID) [PMID 36736316]; MEX3B (BioGRID) [PMID 29395067]; MYCBP (IntAct/BioGRID) [PMID 19167051]; NBR2 (BioGRID) [PMID 33961781]; NUDCD1 (IntAct) [PMID 29021621]; OTUD4P1 (BioGRID) [PMID 19167051]; PABPC1 (IntAct) [PMID 19167051]; PABPC4 (IntAct/BioGRID) [PMID 19167051]; PAF1 (BioGRID) [PMID 33961781]; PCSK1N (BioGRID) [PMID 33961781]; PGAM5 (IntAct/BioGRID) [PMID 19167051]; PITRM1 (BioGRID) [PMID 33961781]; PPME1 (BioGRID) [PMID 33961781]; PRDX1 (IntAct/BioGRID) [PMID 19167051]; PRMT5 (IntAct/BioGRID) [PMID 19167051]; PRPF40B (BioGRID) [PMID 33961781]; PTGES3 (IntAct/BioGRID) [PMID 19167051, 33961781]; PTS (IntAct/BioGRID) [PMID 19167051].
AGO4 interacts with QPCTL (IntAct) [PMID 19167051]; RASSF8 (BioGRID) [PMID 33961781]; RBM10 (IntAct) [PMID 19167051]; RPL11 (IntAct/BioGRID) [PMID 19167051]; RPL12 (IntAct) [PMID 19167051]; RPL12P1 (BioGRID) [PMID 19167051]; RPL23 (IntAct/BioGRID) [PMID 19167051]; RPL24 (IntAct/BioGRID) [PMID 19167051]; RPL27 (IntAct/BioGRID) [PMID 19167051]; RPL27A (IntAct/BioGRID) [PMID 19167051]; RPL35 (IntAct/BioGRID) [PMID 19167051]; RPL38 (IntAct/BioGRID) [PMID 19167051]; RPL8 (IntAct) [PMID 19167051]; RPS10P5 (IntAct/BioGRID) [PMID 19167051]; RPS12 (IntAct) [PMID 19167051]; RPS18 (IntAct/BioGRID) [PMID 19167051]; RPS25 (IntAct) [PMID 19167051]; RPS26 (IntAct/BioGRID) [PMID 19167051]; RPS3A (IntAct) [PMID 19167051]; RPS5 (IntAct/BioGRID) [PMID 19167051]; RPS9 (IntAct/BioGRID) [PMID 19167051]; SART3 (BioGRID) [PMID 33961781]; SF3B2 (BioGRID) [PMID 33961781]; SIRT1 (BioGRID) [PMID 33961781]; SLC25A1 (IntAct/BioGRID) [PMID 19167051].
AGO4 interacts with SLC25A10 (IntAct/BioGRID) [PMID 19167051]; SLC25A13 (IntAct/BioGRID) [PMID 19167051]; SLC25A22 (IntAct/BioGRID) [PMID 19167051]; SLC25A3 (IntAct/BioGRID) [PMID 19167051]; SLC25A5 (IntAct/BioGRID) [PMID 19167051]; SNRPD2 (IntAct) [PMID 19167051]; SNRPD2P1 (BioGRID) [PMID 19167051]; SSBP1 (IntAct/BioGRID) [PMID 19167051]; STAMBP (BioGRID) [PMID 33961781]; SUCLA2 (IntAct/BioGRID) [PMID 19167051]; TARBP2 (BioGRID) [PMID 33961781]; TBX20 (BioGRID) [PMID 33961781]; TNRC6A (IntAct/BioGRID) [PMID 19167051, 19324964, 19383768, 29395067, 33961781]; TNRC6B (IntAct/BioGRID) [PMID 19167051, 19383768, 19470757, 29395067]; TNRC6C (IntAct/BioGRID) [PMID 19383768, 33961781]; TRIM21 (IntAct/BioGRID) [PMID 19167051, 36371565]; TRIM24 (BioGRID) [PMID 35803934]; TRIM41 (BioGRID) [PMID 33961781]; TUBA1A (IntAct) [PMID 19167051]; TUBB (IntAct/BioGRID) [PMID 19167051]; TUBB4B (IntAct/BioGRID) [PMID 19167051]; TUFM (IntAct/BioGRID) [PMID 19167051]; TUT1 (BioGRID) [PMID 33961781]; TYW3 (BioGRID) [PMID 33961781]; USP34 (BioGRID) [PMID 33961781].
AGO4 interacts with UTP25 (BioGRID) [PMID 33961781]; WDR77 (IntAct/BioGRID) [PMID 19167051]; WTIP (IntAct) [PMID 28683311]; YBX1 (IntAct/BioGRID) [PMID 19167051]; ZFP42 (BioGRID) [PMID 33961781]; ZSWIM8 (BioGRID) [PMID 33961781].
AGO4 is in a complex with ZFP36 (CORUM) [PMID 15766526].